Organism: Mus musculus
Source: miEAA, MNDR mature

microRNAs (3):
mmu-miR-122-5p, mmu-miR-155-5p, mmu-miR-212-3p

microRNA set: fatty liver disease
